Organism: Homo sapiens
Source: Harmonizome dataset DGIdb Drug Targets 2026
Set type: drug
Association: protein-drug associations by data aggregation and curation
Measurement: association by data aggregation

Genes (12):
DRD4 DRD3 ADRA2A HTR2B ADRA2C ADRA1A HTR1A DRD2 CYP2C19 CYP1A2 CYP2D6 CYP3A4

Gene list: PIRIBEDIL
Link: https://dgidb.org/results?searchType=drug&searchTerms=PIRIBEDIL
